microRNA set: PRRC2A
Species: Homo sapiens
Database: miEAA, NPInter precursor

microRNAs (12):
- hsa-mir-6766
- hsa-mir-107
- hsa-mir-1303
- hsa-mir-24-1
- hsa-mir-222
- hsa-mir-148b
- hsa-mir-411
- hsa-mir-194-2
- hsa-mir-148a
- hsa-mir-6838
- hsa-mir-30c-1
- hsa-mir-122
